Organism: Homo sapiens
Source: Enrichr library Azimuth Cell Types 2021
Set type: marker genes of a cell type
Resource: https://azimuth.hubmapconsortium.org/

Genes (10):
TSHZ2 SEMA6D ABCC3 NTNG2 KCNMB2 THEMIS SMYD1 EDIL3 NR4A2 GAS2L3

Gene list: THEMIS+ SMYD1+ Layer 5-6 Glutamatergic Neuron CL0000679
